# autosomal recessive limb-girdle muscular dystrophy type 2G

Organism: Homo sapiens
Source: GenCC gene-disease validity submissions

Genes (1):
- TCAP (titin-cap): strong (autosomal recessive, Ambry Genetics); strong (autosomal recessive, Labcorp Genetics (formerly Invitae)) PMID:9245996 PMID:9350988; supportive (autosomal recessive, Orphanet) PMID:20301582; strong (autosomal recessive, PanelApp Australia)

Identifier: MONDO:0011170
